LEOPARD syndrome
Homo sapiens, Enrichr library Rare Diseases AutoRIF ARCHS4 Predictions

Set type: genes associated with a disease
Resource: https://amp.pharm.mssm.edu/geneshot/

Genes (200):
BCL9L, RAB35, SCAF1, CARM1, IPO7, GANAB, TBC1D9B, EEF2, AFF4, UBP1, CENPB, ATP2A2, INTS1, MOGS, CALR, HTT, NIBAN2, NPLOC4, SBF1, TMEM63B, ZDHHC5, MAPKAPK2, TRRAP, KDM5C, SRRM2,
HDGF, PLCB3, PICALM, ATN1, CANX, PTBP1, CLUH, FLNA, ATXN7L3, PKM, HNRNPUL1, KIRREL1, PHRF1, ACTN1, SCRIB, DVL3, LARP1, FLII, RAD23B, UBR4, KDM3B, PRKCSH, CDC42BPB, STRN, HIRA,
TAOK2, SPTBN1, CCAR2, ARHGAP35, TCF20, POLR2A, PRPF8, NUMA1, CLIC4, TRAPPC10, SELENON, ANKRD52, TIMP2, GTF3C1, SUPT6H, GNB1, CHD4, IGF2R, MAP4, SKI, LRRC59, PTPN23, LMNB2, ADAM9, MPRIP,
CHPF2, BAG6, PBX2, INCENP, HDLBP, ZC3H7B, EIF4G1, TTYH3, NDST1, SZRD1, NOP9, MYH9, ABL1, WNK1, PRRC2A, ZFP91, TRAF7, CLPTM1, CTNND1, CIC, CTNNA1, GBF1, PTPN11, UPF1, PIP5K1A,
ACIN1, MFN2, MGAT5, TRIP12, NFE2L1, YKT6, CMTR1, SP1, SDF4, WDR1, HCFC1, FBXL19, SENP3, ARHGEF2, CAPNS1, INF2, UBQLN1, LASP1, HMGXB3, TM9SF3, DNM2, ATXN2L, FUBP3, ACTN4, TRIO,
CNOT12, HNRNPL, SLC4A2, SEC16A, SMG5, GCN1, MLEC, AKT1, DYNC1H1, PLXNB2, ANO6, ABCC1, PLEKHM2, TRIM28, SEPTIN9, MGAT4B, TPM4, AP3D1, BCAR1, ARHGEF11, EIF3B, FAM168B, MAPKAP1, SEC61A1, BLTP2,
SNX33, NOMO1, PIEZO1, LAMP1, GALNT2, ERF, KIF13A, SLC12A4, PLXNA1, SLC39A7, INPPL1, SH3BP5L, NOTCH2, ISY1-RAB43, AP2B1, LAMC1, CNOT1, TAF15, MYOF, NACC1, SLC7A1, SREBF2, FAM120A, ATRN, LAMB2,
DDB1, PCNX3, HYOU1, DLST, CYFIP1, STRN4, DAG1, U2AF2, GATAD2A, NCOR2, UBE3C, CLTC, HUWE1, KIF1C, TLN1, PLCG1, KHSRP, MINK1, APH1A, PRRC2B, SRCAP, NELFB, GPR107, MYO1C, APP
